# vitamin A metabolic process

Organism: Homo sapiens
Source: Gene Ontology annotations
Aspect: biological process
Evidence codes: IBA biological aspect of ancestor; IEA electronic annotation; IMP mutant phenotype; ISS sequence or structural similarity; NAS non-traceable author statement; TAS traceable author statement

The chemical reactions and pathways involving any of the vitamin A compounds, retinol, retinal (retinaldehyde) and retinoic acid, all of which are derivatives of beta-carotene.

Genes annotated directly (6):
- ALDH1A2 (aldehyde dehydrogenase 1 family member A2): involved in, NAS PMID:8663198
- LRAT (lecithin retinol acyltransferase): involved in, ISS; IBA
- RBP1 (retinol binding protein 1): involved in, IMP PMID:15632377; TAS PMID:3472205; IEA
- RBP2 (retinol binding protein 2): involved in, TAS PMID:2992469
- RLBP1 (retinaldehyde binding protein 1): involved in, TAS PMID:9326942
- RPE65 (retinoid isomerohydrolase RPE65): involved in, TAS PMID:9326941

Further genes annotated to more specific terms (1):
BCO1

Identifier: GO:0006776
Synonyms: vitamin A metabolism
Parent terms: is a retinoid metabolic process
Child terms with annotated genes: vitamin A biosynthetic process (1)
